LCN1 (Homo sapiens): relations recorded in curated interaction databases

LCN1 interacts with ALDH3A1 (BioGRID) [PMID 31436131]; ALKBH2 (BioGRID) [PMID 33961781]; ALOX5 (IntAct/BioGRID) [PMID 32296183]; APOA1 (BioGRID) [PMID 24981860]; ARMC6 (BioGRID) [PMID 33961781]; ATAT1 (BioGRID) [PMID 33961781]; ATP11C (BioGRID) [PMID 33961781]; AZGP1 (BioGRID) [PMID 24981860]; CADPS (BioGRID) [PMID 33961781]; CAPSL (BioGRID) [PMID 33961781]; CFH (BioGRID) [PMID 34943047]; CHD3 (BioGRID) [PMID 28977666]; CHD4 (BioGRID) [PMID 28977666]; CP (BioGRID) [PMID 24981860]; CRAMP1 (BioGRID) [PMID 33961781]; CUL4A (BioGRID) [PMID 32235678]; CYLD (BioGRID) [PMID 27591049]; DARS2 (BioGRID) [PMID 33961781]; DDX24 (BioGRID) [PMID 35864588]; DDX31 (IntAct/BioGRID) [PMID 28514442, 33961781]; DDX3X (BioGRID) [PMID 34445801]; DNAJB8 (IntAct/BioGRID) [PMID 28514442, 33961781]; DPF3 (BioGRID) [PMID 35945219]; DTX3L (BioGRID) [PMID 33961781]; EGFL8 (BioGRID) [PMID 33961781].
LCN1 interacts with ESR2 (BioGRID) [PMID 29509190]; FAM25A (BioGRID) [PMID 32296183]; FAM25C (IntAct/BioGRID) [PMID 32296183]; FAM25G (BioGRID) [PMID 32296183]; FANCD2 (BioGRID) [PMID 31180492]; FCN1 (BioGRID) [PMID 33961781]; FKBP14 (BioGRID) [PMID 33961781]; FOXN3 (BioGRID) [PMID 33961781]; FOXO1 (BioGRID) [PMID 36964488]; GC (BioGRID) [PMID 24981860]; GJB5 (BioGRID) [PMID 33961781]; GOLGA8A (BioGRID) [PMID 33961781]; GOLM1 (BioGRID) [PMID 33961781]; HBB (BioGRID) [PMID 24981860]; HBM (IntAct/BioGRID) [PMID 28514442, 33961781]; HP (BioGRID) [PMID 24981860]; HPX (BioGRID) [PMID 24981860]; HYOU1 (BioGRID) [PMID 33961781]; IGLC1 (BioGRID) [PMID 24981860]; ITGA5 (BioGRID) [PMID 33961781]; ITLN2 (BioGRID) [PMID 33961781]; JAK3 (IntAct/BioGRID) [PMID 32707033]; KDELR3 (BioGRID) [PMID 33961781]; KHK (IntAct/BioGRID) [PMID 17353931]; KISS1R (IntAct) [PMID 18772143].
LCN1 interacts with KLHL22 (BioGRID) [PMID 33961781]; KLK10 (BioGRID) [PMID 33961781]; LMBR1L (BioGRID/HPRD) [PMID 11287427]; LOXL2 (BioGRID) [PMID 31409639]; LRRC8E (BioGRID) [PMID 33961781]; LTF (HPRD) [PMID 10558865]; LYZ (HPRD) [PMID 10558865]; MICALL2 (BioGRID) [PMID 36307841]; MRM3 (BioGRID) [PMID 33961781]; MRPL42 (BioGRID) [PMID 33961781]; MRPS5 (BioGRID) [PMID 33961781]; MYL3 (BioGRID) [PMID 33961781]; NFX1 (BioGRID) [PMID 31059266]; NINL (BioGRID) [PMID 26485645]; NKAP (BioGRID) [PMID 33961781]; NPHP4 (BioGRID) [PMID 33961781]; NSD2 (IntAct/BioGRID) [PMID 24981860]; NTRK1 (BioGRID) [PMID 25921289]; ORM1 (BioGRID) [PMID 24981860]; PCCB (BioGRID) [PMID 33961781]; PDYN (IntAct/BioGRID) [PMID 26186194, 28514442, 33961781]; PECR (IntAct/BioGRID) [PMID 26186194, 28514442, 33961781]; PINK1 (BioGRID) [PMID 31300519]; PLSCR4 (BioGRID) [PMID 33961781]; PMEPA1 (BioGRID) [PMID 33961781].
LCN1 interacts with PRKX (BioGRID) [PMID 33961781]; PRR4 (BioGRID) [PMID 24981860]; RANBP9 (BioGRID) [PMID 35833506]; RECK (BioGRID) [PMID 32296183]; RNF8 (BioGRID) [PMID 35831895]; RPSAP52 (BioGRID) [PMID 33961781]; SERPINA1 (BioGRID) [PMID 24981860]; SERPINA3 (BioGRID) [PMID 24981860]; SFXN4 (BioGRID) [PMID 33961781]; SNX27 (IntAct/BioGRID) [PMID 28514442, 33961781]; SPATA4 (BioGRID) [PMID 33961781]; SPNS3 (BioGRID) [PMID 33961781]; SPRY2 (BioGRID) [PMID 33961781]; STATH (BioGRID) [PMID 24981860]; STK4 (IntAct) [PMID 23386615]; TDRKH (IntAct/BioGRID) [PMID 24981860]; TF (BioGRID) [PMID 24981860]; TMEM116 (BioGRID) [PMID 33961781]; TMEM176B (BioGRID) [PMID 33961781]; TP53 (BioGRID) [PMID 34795231]; TRIM6 (BioGRID) [PMID 31992359]; UBE2O (BioGRID) [PMID 36273042]; UBE3A (IntAct/BioGRID) [PMID 29426014]; UBQLN2 (IntAct/BioGRID) [PMID 32296183]; WDFY3 (BioGRID) [PMID 33961781].
LCN1 interacts with WWOX (BioGRID) [PMID 24550385]; YJU2 (BioGRID) [PMID 33961781]; ZNF598 (BioGRID) [PMID 28685749].